Organism: Macaca mulatta
Source: Gene Ontology annotations
Aspect: biological process
Evidence codes: IEA electronic annotation

Genes annotated directly: involved in, IEA (5):
ZNF205, BOK, HIP1R, LRRK2, GSK3B

GO term: positive regulation of mitochondrial outer membrane permeabilization involved in apoptotic signaling pathway
Any process that activates or increases the frequency, rate or extent of mitochondrial outer membrane permeabilization involved in apoptotic signaling pathway.
Identifier: GO:1901030
Synonyms: positive regulation of MOMP; up regulation of mitochondrial outer membrane permeabilization; up regulation of MOMP; up-regulation of mitochondrial outer membrane permeabilization; up-regulation of MOMP; upregulation of mitochondrial outer membrane permeabilization
Parent terms: is a positive regulation of organelle organization; is a positive regulation of mitochondrial membrane permeability; is a positive regulation of transport; is a regulation of mitochondrial outer membrane permeabilization involved in apoptotic signaling pathway
Regulates: positively regulates mitochondrial outer membrane permeabilization
